# Choroideremia

Organism: Homo sapiens
Source: Orphanet rare diseases and associated genes

Choroideremia (CHM) is an X-linked chorioretinal dystrophy characterized by progressive degeneration of the choroid, retinal pigment epithelium (RPE) and retina.

Associated genes (1):
- CHM (CHM Rab escort protein): disease-causing germline mutation(s)

Identifier: ORPHA:180
Parent terms: is a Rare genetic isolated progressive predominantly chorioretinal disorder; is a Rare isolated progressive predominantly chorioretinal disorder
